# GAUGAAG

Organism: Arabidopsis thaliana
Source: miEAA, miRBase Seed family mature

microRNAs (1):
ath-miR5659
